RNA metabolic process (GO:0016070)
Caenorhabditis elegans, WormEnrichr library GO Biological Process AutoRIF Predicted zscore

Set type: genes predicted for the term from their co-expression with genes already linked to it

Genes (200):
aakg-1, agef-1, akap-1, ama-1, apc-17, attf-3, atx-2, B0511.12, B0546.3, bath-40, bltp-2, bris-1, C01F1.6, C09D4.4, C10G11.6, C32D5.10, cdap-2, cdk-12, chc-1, clh-5, cmtr-1, cnk-1, cnt-1, csk-1, cyld-1,
D1044.6, daf-2, daf-5, dcaf-1, depd-5, dgk-4, dhhc-8, dip-2, dkf-2, dnj-25, dock-11, dyn-1, eat-6, eel-1, efr-3, egl-10, egl-4, F10G7.9, F22G12.4, F28C1.3, F41H10.3, F45F2.10, F53C11.5, F56C9.10, F59E12.16,
fhip-1, fnip-2, fzr-1, gap-3, gck-4, gex-3, gpb-1, hda-4, hecd-1, hgap-2, hpo-11, hrpu-1, hum-1, hum-2, ilcr-2, imph-1, inpp-4B, ints-1, ints-2, itsn-1, K10C3.4, kdin-1, larp-1, lat-1, let-526,
let-711, let-765, lin-13, lin-36, lin-45, lin-59, lip-1, lst-6, M01B12.4, M03C11.3, M04F3.5, marc-6, mask-1, max-2, mca-3, mel-28, met-2, mig-38, mma-1, mrck-1, mrp-7, mtm-10, nhl-2, nkb-1, npp-12,
npp-14, npp-7, npp-9, nsf-1, nte-1, nxf-1, pad-1, par-1, pcf-11, pezo-1, phka-1, phkb-1, phkg-1, pifk-1A, pipp-4P, pis-1, pitr-1, pkc-1, pld-1, plx-1, pmr-1, pod-1, ppk-3, pqn-20, pqn-87,
psme-4, ptc-1, ptpn-22, R06F6.8, R148.3, rabx-5, rbc-1, rbc-2, rde-12, reps-1, rin-1, rle-1, rme-8, sax-7, scpr-1, sec-16A.1, sel-2, skn-1, slmp-1, sma-9, snf-6, snrp-200, ssl-1, sur-2, T04C9.1,
T24B8.7, T28B11.1, taf-6.2, tat-5, tbc-14, tftc-1, top-3B, tra-2, trpp-8, tsct-2, tsg-101, ttc-7, tub-2, ubxn-3, unc-11, unc-16, unc-26, unc-34, unc-40, vab-1, vbh-1, vps-11, vps-13D, vps-15, vps-35,
vps-50, vps-54, wdfy-3, wnk-1, Y17G7B.21, Y39A1A.22, Y41D4B.4, Y50D7A.1, Y50D7A.8, Y53F4B.18, Y54E2A.4, Y55B1AR.2, Y71F9B.6, Y71G10AR.4, Y71G12B.13, Y75B8A.13, Y79H2A.3, zfp-1, ZK524.4, ZK688.5, zoo-1, ztf-17, ztf-7, zyg-8, zyg-9
